ZNF12
Homo sapiens, miEAA, TransmiR Transcription factors precursor

microRNAs (2):
- hsa-mir-12136
- hsa-mir-4485
